GO term: nuclear membrane
Species: Xenopus laevis
Database: Gene Ontology annotations
Description: Either of the lipid bilayers that surround the nucleus and form the nuclear envelope; excludes the intermembrane space.
Identifier: GO:0031965
Parent terms: is a organelle membrane; part of nuclear envelope
Child terms with annotated genes: nuclear inner membrane (22); nuclear outer membrane (15)
Aspect: cellular component
Evidence codes: IDA direct assay; IEA electronic annotation; ISS sequence or structural similarity

Genes annotated directly (1):
- tpr.S (translocated promoter region, nuclear basket protein S homeolog): located in, IDA PMID:9024684; ISS; IEA

Genes annotated directly: located in, IEA (60):
ndc1.S, nup50.S, nup54.L, nup42.L, cept1.S, clic1.L, noc4l.L, tmem168.L, osbpl3.L, osbpl8.L, maco1.S, ambp.L, osbpl8.S, osbpl3.S, nup85.L, sun1.L, sun1.S, clic1.S, sun2.S, dnajc1.S, tmem18.S, ranbp2.L, nup153.L, adra1a.L, sumo1.S,
alox5ap.S, ccnd2.L, rbm15.S, noc4l.S, nup50.L, rchy1l.L, bcl2.S, adra1b.S, bcl2l1.S, dnajc1.L, lypla1.L, gchfr.S, nup35.S, alox5ap.L, clcc1.S, nup35.L, nup54.S, ndc1.L, rbm15.L, gchfr.L, sort1.S, nup62.L, nup210.L, adra1a.S, tmem38a.S,
maco1.L, akap6.L, nup155.L, bcl2.L, lypla1.S, sephs1.S, sun2.L, sumo1.L, nup153.S, nup107.S

Genes annotated directly: located in, ISS (6):
- ctdnep1.L (CTD nuclear envelope phosphatase 1 L homeolog)
- sephs1.L (selenophosphate synthetase 1 L homeolog)
- spast.S (spastin S homeolog)
- tmem147.S (transmembrane protein 147 S homeolog)
- tmem53.L (transmembrane protein 53 L homeolog)
- tmem53.S (transmembrane protein 53 S homeolog)

Genes annotated directly: located in, ISS; IEA (6):
cnep1r1.S, gnaq.S, tmem38a.L, tmem18.L, tmem168.S, nup93.L

Further genes annotated to more specific terms (30):
cptp.L, gltpd2.L, gltpd2.S, itprip.L, itprip.S, lbr.S, lemd3.L, lemd3.S, nav3.L, nav3.S, nemp1.L, nemp1.S, nrm.L, plpp6.L, plpp6.S, rnf13.L, rnf13.S, sigmar1.L, slc75a1.L, slc75a1.S, syne1.L, syne2.2.S, syne2.L, syne3.L, syne3.S,
tmem120a.L, tmem120b.L, tmem120b.S, unc50.L, unc50.S
